# root caries

Organism: Mus musculus
Source: Alliance of Genome Resources disease annotations
Evidence codes: IEA electronic annotation

Dental caries involving the tooth root, cementum, or cervical area of the tooth.

Associated genes (1):
- Alb (albumin): marker via orthology, IEA based on ALB (Hsa)

Identifier: DOID:14089
Synonyms: cementum caries; Cervical Caries; Cervical Cary; dental caries of root surface
Parent terms: is a dental caries
